# polysaccharide binding

Organism: Xenopus tropicalis
Source: Gene Ontology annotations
Aspect: molecular function
Evidence codes: IEA electronic annotation

Binding to a polysaccharide, a polymer of many (typically more than 10) monosaccharide residues linked glycosidically.

Genes annotated directly: enables, IEA (6):
enpp2 enpp1 epm2a vtn prg4 endou

Further genes annotated to more specific terms (10):
- gpcpd1 (glycerophosphocholine phosphodiesterase 1)
- LOC100486900 (protein phosphatase 1 regulatory subunit 3D)
- ppp1r3a (protein phosphatase 1 regulatory subunit 3A)
- ppp1r3b (protein phosphatase 1 regulatory subunit 3B)
- ppp1r3c (protein phosphatase 1, regulatory (inhibitor) subunit 3C gene 1)
- ppp1r3c.2 (protein phosphatase 1 regulatory subunit 3C gene 2)
- ppp1r3d (protein phosphatase 1 regulatory subunit 3D)
- ppp1r3e (protein phosphatase 1 regulatory subunit 3E)
- ppp1r3g (protein phosphatase 1 regulatory subunit 3G)
- stbd1 (starch binding domain 1)

Identifier: GO:0030247
Parent terms: is a carbohydrate binding
Child terms with annotated genes: glycogen binding (8); starch binding (3)
